microRNA set: pyridoxal binding (GO:0070280)
Species: Mus musculus
Database: miEAA, GO Annotations indirect mature

microRNAs (37):
mmu-miR-3105-3p, mmu-miR-3100-3p, mmu-miR-1933-3p, mmu-miR-669m-3p, mmu-miR-542-3p, mmu-miR-466m-3p, mmu-miR-703, mmu-miR-298-5p, mmu-miR-466i-5p, mmu-miR-297b-3p, mmu-miR-3089-5p, mmu-miR-467g, mmu-miR-466p-3p, mmu-miR-1b-5p, mmu-miR-466b-3p, mmu-miR-431-5p, mmu-miR-466c-3p, mmu-miR-804, mmu-miR-466a-3p, mmu-miR-706, mmu-miR-1199-5p, mmu-miR-1195, mmu-miR-466k, mmu-miR-466e-3p, mmu-miR-679-5p,
mmu-miR-881-3p, mmu-miR-466o-3p, mmu-miR-1896, mmu-miR-665-3p, mmu-miR-3076-5p, mmu-miR-466d-3p, mmu-miR-466d-5p, mmu-miR-374c-5p, mmu-miR-669e-5p, mmu-miR-466n-3p, mmu-miR-876-5p, mmu-miR-709
